GO term: regulation of cellular response to hypoxia
Species: Gallus gallus
Database: Gene Ontology annotations
Description: Any process that modulates the frequency, rate or extent of cellular response to hypoxia.
Identifier: GO:1900037
Synonyms: regulation of cellular response to hypoxic stress; regulation of cellular response to lowered oxygen tension
Parent terms: is a regulation of cellular response to stress
Regulates: regulates cellular response to hypoxia
Child terms with annotated genes: negative regulation of cellular response to hypoxia (4)
Aspect: biological process
Evidence codes: IEA electronic annotation

Genes annotated directly (2):
- CHCHD2 (coiled-coil-helix-coiled-coil-helix domain containing 2): involved in, IEA
- USP19 (ubiquitin specific peptidase 19): involved in, IEA

Further genes annotated to more specific terms (4):
- A0A8V1A7Z6
- EGLN1 (egl-9 family hypoxia inducible factor 1)
- F1NKG5
- HYOU1 (hypoxia up-regulated 1)
